Organism: Homo sapiens
Source: miEAA, HMDD precursor

microRNAs (6):
hsa-mir-9-1, hsa-mir-141, hsa-mir-486-1, hsa-mir-142, hsa-mir-25, hsa-mir-451a

microRNA set: Early-Stage Gastric Carcinoma
